Organism: Schizosaccharomyces pombe
Source: PomBase single-locus phenotype annotations

Genes whose perturbation gives this phenotype (2):
- nak1 (PAK-like kinase Nak1): nak1-K39R-orb6 (fusion_or_chimera, Ectopic, microscopy) PMID:20805322
- wat1 (TOR complex subunit Wat1): wat1-1 (amino_acid_mutation, Not assayed or wild type, microscopy) PMID:9108274

Phenotype: inviable stubby mononucleate vegetative cell
A cell morphology phenotype in which a vegetatively growing cell is inviable and has one nucleus, and the cell diameter is larger than normal and the cell length is shorter than normal.
Identifier: FYPO:0003989
Synonyms: inviable stubby mononucleate cell during vegetative growth; inviable watermelon-shaped mononucleate vegetative cell; lethal; stubby mononucleate vegetative cell; stubby mononucleate inviable vegetative cell
Parent terms: is a inviable stubby vegetative cell; is a mononucleate
